Relations of Homo sapiens TMEM53 in curated interaction databases, through Pathway Commons

TMEM53 interacts with APP (BioGRID) [PMID 21832049]; ATP6V0D2 (BioGRID) [PMID 33961781]; CCNB2 (BioGRID) [PMID 33961781]; DHX32 (BioGRID) [PMID 33961781]; EVA1B (BioGRID) [PMID 33961781]; FLOT1 (BioGRID) [PMID 33961781]; FLOT2 (BioGRID) [PMID 33961781]; HNF4A (BIND) [PMID 14988562]; NME2P1 (IntAct/BioGRID) [PMID 28514442, 33961781]; OTULINL (BioGRID) [PMID 31056421]; PRKCA (BioGRID) [PMID 33961781]; RP2 (BioGRID) [PMID 33961781]; TRIM25 (BioGRID) [PMID 29117863].